Organism: Macaca mulatta
Source: Gene Ontology annotations
Aspect: biological process
Evidence codes: IBA biological aspect of ancestor; IEA electronic annotation

Genes annotated directly (1):
- WIPI2 (WD repeat domain, phosphoinositide interacting 2): involved in, IEA; IBA

Genes annotated directly: involved in, IEA (5):
ATG4D, ATG16L1, ARFIP2, RAB33B, ATG4B

Genes annotated directly: involved in, IBA (7):
WDR45B, LRBA, ATG13, WIPI1, ATG9A, ATG9B, PACS2

GO term: protein localization to phagophore assembly site
Any process in which a protein is transported to, or maintained at, the phagophore assembly site (PAS).
Identifier: GO:0034497
Synonyms: protein localisation to phagophore assembly site; protein localization to PAS
Parent terms: is a intracellular protein localization; part of autophagosome assembly
